Organism: Homo sapiens
Source: DisGeNET, all sources
Class: Disease or Syndrome

Score 0.1 to 0.3 (30):
- ATP6V1E1 (ATPase H+ transporting V1 subunit E1)
- ATRX (ATRX chromatin remodeler)
- CLIC2 (CLIC family member 2)
- COX7B (cytochrome c oxidase subunit 7B)
- DAXX (death domain associated protein)
- DNMT3A (DNA methyltransferase 3 alpha)
- DVL3 (dishevelled segment polarity protein 3)
- FBN1 (fibrillin 1)
- FLNA (filamin A)
- HADHA (hydroxyacyl-CoA dehydrogenase trifunctional multienzyme complex subunit alpha)
- HADHB (hydroxyacyl-CoA dehydrogenase trifunctional multienzyme complex subunit beta)
- HCCS (holocytochrome c synthase)
- MYH11 (myosin heavy chain 11)
- NONO (non-POU domain containing octamer binding)
- PLD1 (phospholipase D1)
- PRKAR1A (protein kinase cAMP-dependent type I regulatory subunit alpha)
- PTPN11 (protein tyrosine phosphatase non-receptor type 11)
- RAD21 (RAD21 cohesin complex component)
- SDHD (succinate dehydrogenase complex subunit D)
- NRXN1 (neurexin 1)
- CHST3 (carbohydrate sulfotransferase 3)
- TAB2 (TGF-beta activated kinase 1 (MAP3K7) binding protein 2)
- CNTNAP2 (contactin associated protein 2)
- SLC25A24 (solute carrier family 25 member 24)
- NDUFB11 (NADH:ubiquinone oxidoreductase subunit B11)
- DLL4 (delta like canonical Notch ligand 4)
- NDE1 (nudE neurodevelopment protein 1)
- NCAPG2 (non-SMC condensin II complex subunit G2)
- ALPK3 (alpha kinase 3)
- HEPHL1 (hephaestin like 1)

Score below 0.1, mostly text-mined (30):
- ACP3 (acid phosphatase 3)
- CRP (C-reactive protein)
- HMOX1 (heme oxygenase 1)
- HP (haptoglobin)
- IFNG (interferon gamma)
- IL1B (interleukin 1 beta)
- IL6 (interleukin 6)
- LPA (lipoprotein(a))
- LRPAP1 (LDL receptor related protein associated protein 1)
- MT-CO2 (mitochondrially encoded cytochrome c oxidase II)
- PAEP (progestagen associated endometrial protein)
- REG3A (regenerating family member 3 alpha)
- PREP (prolyl endopeptidase)
- PTGS2 (prostaglandin-endoperoxide synthase 2)
- SRSF2 (serine and arginine rich splicing factor 2)
- TNFRSF1A (TNF receptor superfamily member 1A)
- TRI-AAT9-1 (tRNA-Ile (anticodon AAT) 9-1)
- TRV-AAC1-4 (tRNA-Val (anticodon AAC) 1-4)
- ASAP2 (ArfGAP with SH3 domain, ankyrin repeat and PH domain 2)
- MRPS30 (mitochondrial ribosomal protein S30)
- PAPOLA (poly(A) polymerase alpha)
- PDAP1 (PDGFA associated protein 1)
- TUSC2 (tumor suppressor 2, mitochondrial calcium regulator)
- PTPN22 (protein tyrosine phosphatase non-receptor type 22)
- ASAP1 (ArfGAP with SH3 domain, ankyrin repeat and PH domain 1)
- MTPAP (mitochondrial poly(A) polymerase)
- GGTLC1 (gamma-glutamyltransferase light chain 1)
- MUC16 (mucin 16, cell surface associated)
- LOC102724197 (inactive glutathione hydrolase 2)
- MTCO2P12 (MT-CO2 pseudogene 12)

Disease: Tricuspid Valve Insufficiency
UMLS: C0040961
